SLC25A41 (Homo sapiens): relations recorded in MSigDB transcription factor motif sets

SLC25A41 has its expression controlled by HSF1; HSF2; MYOD1; REPIN1.